Organism: Homo sapiens
Source: miEAA, GO Annotations indirect mature

microRNAs (171):
hsa-miR-1224-5p, hsa-miR-1252-3p, hsa-miR-1255b-2-3p, hsa-miR-1273h-5p, hsa-miR-1276, hsa-miR-1294, hsa-miR-137-3p, hsa-miR-143-3p, hsa-miR-1468-3p, hsa-miR-149-3p, hsa-miR-15a-3p, hsa-miR-15a-5p, hsa-miR-15b-5p, hsa-miR-16-5p, hsa-miR-1827, hsa-miR-1910-3p, hsa-miR-195-5p, hsa-miR-197-3p, hsa-miR-204-5p, hsa-miR-208a-5p, hsa-miR-208b-5p, hsa-miR-211-5p, hsa-miR-2114-3p, hsa-miR-2467-3p, hsa-miR-2467-5p,
hsa-miR-25-3p, hsa-miR-302b-5p, hsa-miR-302d-5p, hsa-miR-30b-3p, hsa-miR-30c-1-3p, hsa-miR-30c-2-3p, hsa-miR-3120-5p, hsa-miR-3122, hsa-miR-3127-3p, hsa-miR-3133, hsa-miR-3140-3p, hsa-miR-3173-3p, hsa-miR-3188, hsa-miR-3197, hsa-miR-32-5p, hsa-miR-330-3p, hsa-miR-335-5p, hsa-miR-346, hsa-miR-34b-3p, hsa-miR-3614-5p, hsa-miR-362-5p, hsa-miR-3622a-3p, hsa-miR-3622b-3p, hsa-miR-363-3p, hsa-miR-3662,
hsa-miR-3664-3p, hsa-miR-3667-3p, hsa-miR-3667-5p, hsa-miR-367-3p, hsa-miR-3670, hsa-miR-3689a-3p, hsa-miR-3689b-3p, hsa-miR-3689c, hsa-miR-3689d, hsa-miR-383-3p, hsa-miR-3913-5p, hsa-miR-3929, hsa-miR-3975, hsa-miR-424-5p, hsa-miR-4252, hsa-miR-4288, hsa-miR-4316, hsa-miR-4433a-3p, hsa-miR-4446-3p, hsa-miR-4468, hsa-miR-4478, hsa-miR-450a-1-3p, hsa-miR-4514, hsa-miR-451b, hsa-miR-4529-5p,
hsa-miR-454-5p, hsa-miR-4636, hsa-miR-4645-5p, hsa-miR-4649-3p, hsa-miR-4668-3p, hsa-miR-4673, hsa-miR-4675, hsa-miR-4677-3p, hsa-miR-4692, hsa-miR-4695-5p, hsa-miR-4696, hsa-miR-4698, hsa-miR-4708-5p, hsa-miR-4710, hsa-miR-4721, hsa-miR-4722-5p, hsa-miR-4728-5p, hsa-miR-4741, hsa-miR-4751, hsa-miR-4755-5p, hsa-miR-4768-3p, hsa-miR-4770, hsa-miR-4793-3p, hsa-miR-485-5p, hsa-miR-495-5p,
hsa-miR-497-5p, hsa-miR-5004-5p, hsa-miR-5006-3p, hsa-miR-500b-5p, hsa-miR-501-5p, hsa-miR-508-5p, hsa-miR-510-5p, hsa-miR-512-5p, hsa-miR-518a-5p, hsa-miR-527, hsa-miR-548aj-5p, hsa-miR-548aw, hsa-miR-548f-5p, hsa-miR-548g-5p, hsa-miR-548x-5p, hsa-miR-556-5p, hsa-miR-5586-3p, hsa-miR-5695, hsa-miR-5739, hsa-miR-596, hsa-miR-607, hsa-miR-6088, hsa-miR-623, hsa-miR-632, hsa-miR-6500-3p,
hsa-miR-6501-3p, hsa-miR-6511a-5p, hsa-miR-6512-3p, hsa-miR-6513-5p, hsa-miR-665, hsa-miR-6720-5p, hsa-miR-6734-3p, hsa-miR-6740-5p, hsa-miR-6756-3p, hsa-miR-6765-3p, hsa-miR-6769a-3p, hsa-miR-6773-3p, hsa-miR-6779-5p, hsa-miR-6780a-5p, hsa-miR-6785-5p, hsa-miR-6788-5p, hsa-miR-6799-5p, hsa-miR-6808-5p, hsa-miR-6823-3p, hsa-miR-6826-3p, hsa-miR-6828-3p, hsa-miR-6838-5p, hsa-miR-6847-5p, hsa-miR-6849-3p, hsa-miR-6851-5p,
hsa-miR-6871-5p, hsa-miR-6879-3p, hsa-miR-6883-5p, hsa-miR-6884-3p, hsa-miR-6884-5p, hsa-miR-6891-5p, hsa-miR-6893-5p, hsa-miR-6894-5p, hsa-miR-7-5p, hsa-miR-7106-5p, hsa-miR-7160-5p, hsa-miR-765, hsa-miR-766-3p, hsa-miR-767-3p, hsa-miR-7703, hsa-miR-7854-3p, hsa-miR-7974, hsa-miR-887-5p, hsa-miR-92a-3p, hsa-miR-92b-3p, hsa-miR-940

microRNA set: biological process involved in interspecies interaction between organisms (GO:0044419)
